Compound: PD182620
Species: Homo sapiens
Database: Probes & Drugs

Targets (11):
- HDAC5 (histone deacetylase 5): biochemical pActivity 5.21; cellular pActivity 5.21
- HDAC2 (histone deacetylase 2): biochemical pActivity 5.21; cellular pActivity 5.21
- HDAC4 (histone deacetylase 4): biochemical pActivity 5.21; cellular pActivity 5.21
- HDAC11 (histone deacetylase 11): biochemical pActivity 5.21; cellular pActivity 5.21
- HDAC7 (histone deacetylase 7): biochemical pActivity 5.21; cellular pActivity 5.21
- HDAC6 (histone deacetylase 6): biochemical pActivity 5.21; cellular pActivity 5.21
- HDAC1 (histone deacetylase 1): biochemical pActivity 5.21; cellular pActivity 5.21
- HDAC8 (histone deacetylase 8): biochemical pActivity 5.21; cellular pActivity 5.21
- HDAC10 (histone deacetylase 10): biochemical pActivity 5.21; cellular pActivity 5.21
- HDAC3 (histone deacetylase 3): biochemical pActivity 5.21; cellular pActivity 5.21
- HDAC9 (histone deacetylase 9): biochemical pActivity 5.21; cellular pActivity 5.21
